GO term: phosphatidate phosphatase activity
Species: Aspergillus nidulans FGSC A4
Database: Gene Ontology annotations
Description: Catalysis of the reaction: a 1,2-diacylglycerol 3-phosphate + H2O = a 1,2-diacyl-sn-glycerol + phosphate.
Identifier: GO:0008195
Synonyms: phosphatidate phosphohydrolase activity
Parent terms: is a lipid phosphatase activity
Aspect: molecular function
Evidence codes: IBA biological aspect of ancestor; IEA electronic annotation

Genes annotated directly (6):
- ANIA_00605 (phosphatidate phosphatase App1 family protein): enables, IBA; IEA
- ANIA_00802 (phosphatidate phosphatase PAH1): enables, IBA; IEA
- ANIA_01292 (phosphatase PAP2 family protein): enables, IBA
- ANIA_01671 (phosphatase PAP2 family protein): enables, IBA
- ANIA_02124 (phosphatase PAP2 family protein): enables, IBA
- ANIA_10714 (phosphatidate phosphatase App1 family protein): enables, IBA; IEA
